# GAGUAUU

Organism: Mus musculus
Source: miEAA, miRBase Seed family mature

microRNAs (1):
mmu-miR-496a-3p
